ecdysis-triggering hormone receptor activity
Drosophila melanogaster, Gene Ontology annotations

Combining with ecdysis-triggering hormone to initiate a change in cell activity.

Identifier: GO:0042654
Synonyms: ETH receptor
Parent terms: is a G protein-coupled receptor activity
Aspect: molecular function
Evidence codes: IDA direct assay; IPI physical interaction

Genes annotated directly (1):
- ETHR (ETHR): enables, IDA PMID:12470668; IPI with ETH PMID:12586820
